Set: PMC9998954-DataSheet4.XLSX-Sheet1-Up-regulated FR-RBPs
Species: Homo sapiens
Database: Enrichr library Rummagene signatures
Study: PMC9998954
Set type: gene sets mined from supplementary tables of open-access papers
Resource: https://rummagene.com/

Labelled up (27):
- ALYREF (Aly/REF export factor)
- BOP1 (BOP1 ribosomal biogenesis factor)
- DDX39A (DExD-box helicase 39A)
- EEF1A2 (eukaryotic translation elongation factor 1 alpha 2)
- ESRP1 (epithelial splicing regulatory protein 1)
- EXO1 (exonuclease 1)
- EXOSC4 (exosome component 4)
- EZH2 (enhancer of zeste 2 polycomb repressive complex 2 subunit)
- HNRNPAB (heterogeneous nuclear ribonucleoprotein A/B)
- LSM4 (LSM4 homolog, U6 small nuclear RNA and mRNA degradation associated)
- MAZ (MYC associated zinc finger protein)
- MEX3A (mex-3 RNA binding family member A)
- MRPL12 (mitochondrial ribosomal protein L12)
- MRPL14 (mitochondrial ribosomal protein L14)
- MRPS12 (mitochondrial ribosomal protein S12)
- MRPS34 (mitochondrial ribosomal protein S34)
- NUDT16L1 (nudix hydrolase 16 like 1)
- OAS2 (2'-5'-oligoadenylate synthetase 2)
- OAS3 (2'-5'-oligoadenylate synthetase 3)
- OASL (2'-5'-oligoadenylate synthetase like)
- PARP1 (poly(ADP-ribose) polymerase 1)
- RNASEH2A (ribonuclease H2 subunit A)
- RPUSD1 (RNA pseudouridine synthase domain containing 1)
- SNRNP25 (small nuclear ribonucleoprotein U11/U12 subunit 25)
- SNRPB (small nuclear ribonucleoprotein polypeptides B and B1)
- SNRPE (small nuclear ribonucleoprotein polypeptide E)
- TSEN54 (tRNA splicing endonuclease subunit 54)
